# frontonasal dysplasia 1

Organism: Mus musculus
Source: Alliance of Genome Resources disease annotations
Evidence codes: IEA electronic annotation

A frontonasal dysplasia that is characterized by hypertelorism, wide nasal bridge, broad columella, widened philtrum, widely separated narrow nares, poor development of nasal tip, midline notch of the upper alveolus, columella base swellings and a low hairline, and has material basis in homozygous mutation in the aristaless-like homeobox-3 gene (ALX3) on chromosome 1p13.

Associated genes (1):
- Alx3 (aristaless-like homeobox 3): implicated via orthology, IEA based on ALX3 (Hsa)

Identifier: DOID:0081045
Synonyms: FND1
Parent terms: is a autosomal recessive disease; is a frontonasal dysplasia; is a dysostosis; is a Hypertelorism
